Renal Phosphate Wasting Disorders
Homo sapiens, Rat Genome Database disease ontology annotations

Increased urinary phosphate excretion that can result in hypophosphatemia and depletion of total body phosphorus stores. This can lead to abnormal skeletal growth and deformities.

Identifier: DOID:9009025
Synonyms: renal phosphate wasting
Parent terms: is a phosphorus metabolism disease
Evidence codes: IAGP association of genotype and phenotype

Genes annotated directly (1):
- SLC34A3 (solute carrier family 34 member 3): IAGP from ClinVar
